positive regulation of lipid storage
Caenorhabditis elegans, Gene Ontology annotations

Any process that increases the rate, frequency or extent of lipid storage. Lipid storage is the accumulation and maintenance in cells or tissues of lipids, compounds soluble in organic solvents but insoluble or sparingly soluble in aqueous solvents. Lipid reserves can be accumulated during early developmental stages for mobilization and utilization at later stages of development.

Identifier: GO:0010884
Parent terms: is a regulation of lipid storage; is a positive regulation of cellular process; is a positive regulation of lipid localization
Regulates: positively regulates lipid storage
Aspect: biological process
Evidence codes: IDA direct assay; IGI genetic interaction; IMP mutant phenotype

Genes annotated directly (5):
- tpp-2 (Tripeptidyl-peptidase 2): involved in, IMP PMID:17932511
- mgl-3 (G-protein coupled receptors family 3 profile domain-containing protein): involved in, IGI with daf-7 PMID:18680713
- sbp-1 (Processed sterol regulatory element binding protein sbp-1): involved in, IMP PMID:12530969; IMP PMID:19187779
- tmem-135 (Transmembrane protein 135 homolog): acts upstream of or within, IDA PMID:21151927
- mgl-1 (G-protein coupled receptors family 3 profile domain-containing protein;putative metabotropic glutamate receptor mgl-1): involved in, IGI with daf-7 PMID:18680713
